Organism: Homo sapiens
Source: Harmonizome dataset GO Biological Process Annotations
Set type: biological process
Association: gene-biological process associations from curated gene annotations
Measurement: association by literature curation

Genes (33):
LRP6, UQCRQ, KDM7A, RFX4, GDF7, NDST1, SMAD9, FOXB1, OTX1, BARHL1, PHOX2A, HES1, LMX1A, SHH, LMX1B, EN1, FGFR2, TAL2, CXCR2, KAT2A, CMA1, KDM2B, PITX3, SMAD1, EN2,
OTX2, DLG5, APLP2, FGFR1, UCHL5, HES3, WNT1, MSX1

Gene set: midbrain development
The process whose specific outcome is the progression of the midbrain over time, from its formation to the mature structure. The midbrain is the middle division of the three primary divisions of the developing chordate brain or the corresponding part of the adult brain (in vertebrates, includes a ventral part containing the cerebral peduncles and a dorsal tectum containing the corpora quadrigemina and that surrounds the aqueduct of Sylvius connecting the third and fourth ventricles). (Gene Ontology, GO_0030901)
Link: http://amigo.geneontology.org/amigo/term/GO:0030901
